Organism: Homo sapiens
Source: MSigDB 2026.2.Hs, Human Phenotype Ontology

Members (6):
- CYB5A (cytochrome b5 type A)
- CYP11B2 (cytochrome P450 family 11 subfamily B member 2)
- CYP17A1 (cytochrome P450 family 17 subfamily A member 1)
- H6PD (hexose-6-phosphate dehydrogenase/glucose 1-dehydrogenase)
- HSD11B1 (hydroxysteroid 11-beta dehydrogenase 1)
- POR (cytochrome p450 oxidoreductase)

Set: HP_ABNORMAL_CIRCULATING_CORTICOSTERONE_LEVEL
Abnormal circulating corticosterone level. An abnormality of the concentration of corticosterone in the blood. [https://orcid.org/0000-0002-0736-9199]
Exact source: HP:0012112
